Organism: Candidozyma auris
Source: Gene Ontology annotations
Aspect: biological process
Evidence codes: IEA electronic annotation

Genes annotated directly (2):
- B9J08_000628: acts upstream of or within, IEA
- B9J08_001357: acts upstream of or within, IEA

GO term: mitotic sister chromatid cohesion
The cell cycle process in which the sister chromatids of a replicated chromosome are joined along the entire length of the chromosome, from their formation in S phase through metaphase during a mitotic cell cycle. This cohesion cycle is critical for high fidelity chromosome transmission.
Identifier: GO:0007064
Parent terms: is a sister chromatid cohesion
